single strand break repair
Schizosaccharomyces pombe, Gene Ontology annotations

The repair of single strand breaks in DNA. Repair of such breaks is mediated by the same enzyme systems as are used in base excision repair.

Identifier: GO:0000012
Parent terms: is a DNA repair
Aspect: biological process
Evidence codes: IBA biological aspect of ancestor; IDA direct assay

Genes annotated directly (2):
- hnt3 (aprataxin-like protein): involved in, IBA
- pnk1 (DNA kinase/phosphatase Pnk1): involved in, IDA PMID:12056900; IBA
